cellular response to glucose starvation
Homo sapiens, miEAA, miRPathDB GO Biological process mature

microRNAs (25):
- hsa-miR-429
- hsa-miR-561-3p
- hsa-miR-668-3p
- hsa-miR-182-5p
- hsa-miR-4761-3p
- hsa-miR-17-5p
- hsa-miR-195-5p
- hsa-miR-15a-5p
- hsa-miR-323a-3p
- hsa-miR-200c-3p
- hsa-miR-200b-3p
- hsa-miR-503-5p
- hsa-miR-3169
- hsa-miR-5589-3p
- hsa-miR-3617-3p
- hsa-miR-9-5p
- hsa-miR-34a-3p
- hsa-miR-214-3p
- hsa-miR-424-5p
- hsa-miR-6838-5p
- hsa-miR-199a-5p
- hsa-miR-223-3p
- hsa-miR-27a-3p
- hsa-miR-20a-5p
- hsa-miR-497-5p
